nephrotic syndrome
Homo sapiens, Alliance of Genome Resources disease annotations

A nephrosis characterized by marked increase in glomerular protein permeability resulting in marked elevation of urine protein levels, hypoalbuminemia, hyperlipidemia, and hypercoagulability.

Identifier: DOID:1184
Synonyms: Nephrotic Syndromes
Parent terms: is a syndrome; is a nephrosis
Child terms with annotated genes: Schimke immuno-osseous dysplasia (1); Pierson syndrome (2); lipoid nephrosis (6); familial nephrotic syndrome (36)
Evidence codes: IAGP association of genotype and phenotype; IDA direct assay; IEA electronic annotation; IEP expression pattern

Associated genes (69):
- SCNN1G (sodium channel epithelial 1 subunit gamma): marker via orthology, IEA based on Scnn1g (Rno)
- GP1BA (glycoprotein Ib platelet subunit alpha): marker, IEP PMID:12185480
- TNFRSF11B (TNF receptor superfamily member 11b): marker, IEP PMID:22989431
- MAGI2 (membrane associated guanylate kinase, WW and PDZ domain containing 2): implicated via orthology, IEA based on magi2a (Dre)
- SCNN1A (sodium channel epithelial 1 subunit alpha): implicated via orthology, IEA based on Scnn1a (Rno)
- COQ2 (coenzyme Q2, polyprenyltransferase): implicated via orthology, IEA based on Coq2 (Dme)
- IL4 (interleukin 4): marker via orthology, IEA based on Il4 (Rno)
- KCNJ1 (potassium inwardly rectifying channel subfamily J member 1): marker via orthology, IEA based on Kcnj1 (Rno)
- GPX4 (glutathione peroxidase 4): marker, IEP PMID:20685819
- COQ8A (coenzyme Q8A): implicated via orthology, IEA based on Coq8 (Dme)
- CTSV (cathepsin V): marker via orthology, IEA based on Ctsl (Rno)
- CD2AP (CD2 associated protein): implicated via orthology, IEA based on cindr (Dme)
- PLA2G7 (phospholipase A2 group VII): marker via orthology, IEA based on Pla2g7 (Rno) | marker, IEP PMID:15292677
- ALOX5 (arachidonate 5-lipoxygenase): implicated via orthology, IEA based on Alox5 (Rno)
- IL1B (interleukin 1 beta): marker via orthology, IEA based on Il1b (Rno) | implicated, IAGP PMID:14760799 | marker, IEP PMID:21103916
- GAPVD1 (GTPase activating protein and VPS9 domains 1): implicated via orthology, IEA based on Gapvd1 (Dme)
- CPB2 (carboxypeptidase B2): marker, IEP PMID:12439147
- CFL1 (cofilin 1): marker via orthology, IEA based on Cfl1 (Rno)
- ALB (albumin): implicated, IDA PMID:22203175
- KIRREL2 (kirre like nephrin family adhesion molecule 2): implicated via orthology, IEA based on kirre (Dme), syg-1 (Cel)
- PLCE1 (phospholipase C epsilon 1): implicated, IAGP PMID:18065803; IAGP PMID:17086182
- ITSN2 (intersectin 2): implicated via orthology, IEA based on Itsn2 (Mmu)
- SGPL1 (sphingosine-1-phosphate lyase 1): implicated via orthology, IEA based on Sply (Dme)
- PTGS2 (prostaglandin-endoperoxide synthase 2): implicated via orthology, IEA based on Ptgs2 (Rno)
- SERPINC1 (serpin family C member 1): marker, IEP PMID:8979144 | marker via orthology, IEA based on Serpinc1 (Rno)
- CTNS (cystinosin, lysosomal cystine transporter): implicated, IAGP
- APOA1 (apolipoprotein A1): marker via orthology, IEA based on Apoa1 (Rno)
- NOS1 (nitric oxide synthase 1): marker via orthology, IEA based on Nos1 (Rno)
- SCNN1B (sodium channel epithelial 1 subunit beta): implicated via orthology, IEA based on Scnn1b (Rno)
- IL5 (interleukin 5): marker, IEP PMID:22665336
- MPV17 (mitochondrial inner membrane protein MPV17): implicated via orthology, IEA based on Mpv17 (Mmu)
- APOB (apolipoprotein B): marker via orthology, IEA based on Apob (Rno)
- APOC3 (apolipoprotein C3): marker, IEP PMID:8366982
- DGAT1 (diacylglycerol O-acyltransferase 1): marker via orthology, IEA based on Dgat1 (Rno)
- PPARGC1A (PPARG coactivator 1 alpha): marker via orthology, IEA based on Ppargc1a (Rno)
- CTSL (cathepsin L): marker via orthology, IEA based on Ctsl (Rno)
- ACAT1 (acetyl-CoA acetyltransferase 1): marker via orthology, IEA based on Acat1 (Rno)
- COQ8B (coenzyme Q8B): implicated via orthology, IEA based on Coq8 (Dme)
- SOAT2 (sterol O-acyltransferase 2): marker via orthology, IEA based on Soat2 (Rno)
- NPHS2 (NPHS2 stomatin family member, podocin): implicated via orthology, IEA based on Nphs2 (Mmu) | marker via orthology, IEA based on Nphs2 (Rno)
- KIRREL3 (kirre like nephrin family adhesion molecule 3): implicated via orthology, IEA based on kirre (Dme), syg-1 (Cel)
- DDC (dopa decarboxylase): marker via orthology, IEA based on Ddc (Rno)
- NR3C1 (nuclear receptor subfamily 3 group C member 1): marker, IEP PMID:15833166
- IGFALS (insulin like growth factor binding protein acid labile subunit): marker, IEP PMID:11248742
- EPO (erythropoietin): implicated, IDA PMID:23128049
- VLDLR (very low density lipoprotein receptor): marker via orthology, IEA based on Vldlr (Rno)
- SMAD1 (SMAD family member 1): marker via orthology, IEA based on Smad1 (Rno)
- ECE1 (endothelin converting enzyme 1): marker via orthology, IEA based on Ece1 (Rno)
- GPX1 (glutathione peroxidase 1): marker via orthology, IEA based on Gpx1 (Rno)
- BGLAP (bone gamma-carboxyglutamate protein): marker, IEP PMID:22989431
- TFPI (tissue factor pathway inhibitor): marker, IEP PMID:22319062
- IL1RN (interleukin 1 receptor antagonist): implicated, IAGP PMID:14758530
- KIRREL1 (kirre like nephrin family adhesion molecule 1): implicated via orthology, IEA based on kirre (Dme), syg-1 (Cel)
- NPHS1 (NPHS1 adhesion molecule, nephrin): marker via orthology, IEA based on Nphs1 (Rno) | implicated via orthology, IEA based on Nphs1 (Mmu), nphs1 (Dre), sns (Dme), syg-2 (Cel)
- GPX3 (glutathione peroxidase 3): marker via orthology, IEA based on Gpx3 (Rno) | marker, IEP PMID:12824952; IEP PMID:20685819
- GPAM (glycerol-3-phosphate acyltransferase, mitochondrial): marker via orthology, IEA based on Gpam (Rno)
- COQ6 (coenzyme Q6, monooxygenase): implicated via orthology, IEA based on COQ6 (Sce), Coq6 (Dme)
- APOE (apolipoprotein E): marker, IEP PMID:2381443
- ACE (angiotensin I converting enzyme): implicated via orthology, IEA based on Ace (Rno)
- SOD2 (superoxide dismutase 2): marker, IEP PMID:9152291
- LIPC (lipase C, hepatic type): implicated via orthology, IEA based on Lipc (Rno)
- ARHGDIA (Rho GDP dissociation inhibitor alpha): implicated via orthology, IEA based on Arhgdia (Mmu)
- APOC2 (apolipoprotein C2): marker, IEP PMID:8366982
- NFKBIA (NFKB inhibitor alpha): marker, IEP PMID:17441336
- EDNRA (endothelin receptor type A): marker via orthology, IEA based on Ednra (Rno)
- A2M (alpha-2-macroglobulin): marker via orthology, IEA based on A2m (Rno)
- SH3KBP1 (SH3 domain containing kinase binding protein 1): implicated via orthology, IEA based on cindr (Dme)
- FAT1 (FAT atypical cadherin 1): implicated via orthology, IEA based on Fat1 (Mmu)
- CFI (complement factor I): marker, IEP PMID:9745775

Further genes annotated to more specific terms (32):
- ANXA5 (annexin A5)
- AVIL (advillin)
- CCL11 (C-C motif chemokine ligand 11)
- CDKN1A (cyclin dependent kinase inhibitor 1A)
- DAAM2 (dishevelled associated activator of morphogenesis 2)
- DGKE (diacylglycerol kinase epsilon)
- EMP2 (epithelial membrane protein 2)
- IL13 (interleukin 13)
- IL17A (interleukin 17A)
- KANK2 (KN motif and ankyrin repeat domains 2)
- KAT2A (lysine acetyltransferase 2A)
- KAT2B (lysine acetyltransferase 2B)
- LAMA5 (laminin subunit alpha 5)
- LAMB2 (laminin subunit beta 2)
- LGALS1 (galectin 1)
- NOS1AP (nitric oxide synthase 1 adaptor protein)
- NUP107 (nucleoporin 107)
- NUP133 (nucleoporin 133)
- NUP160 (nucleoporin 160)
- NUP205 (nucleoporin 205)
- NUP85 (nucleoporin 85)
- NUP93 (nucleoporin 93)
- PTPRO (protein tyrosine phosphatase receptor type O)
- SMARCAL1 (SNF2 related chromatin remodeling annealing helicase 1)
- STAT6 (signal transducer and activator of transcription 6)
- TBC1D8 (TBC1 domain family member 8)
- TBC1D8B (TBC1 domain family member 8B)
- TBC1D9 (TBC1 domain family member 9)
- TBC1D9B (TBC1 domain family member 9B)
- TNS2 (tensin 2)
- TRPC6 (transient receptor potential cation channel subfamily C member 6)
- WT1 (WT1 transcription factor)
